Organism: Caenorhabditis elegans
Source: WormEnrichr library GO Biological Process AutoRIF
Set type: genes linked to the term through PubMed papers that mention both

Genes (14):
daf-16 aph-2 lin-12 ego-1 gld-4 daf-12 sup-17 tsp-12 pha-4 spe-4 sel-12 tsp-14 unc-40 gld-1

Gene set: Notch receptor processing (GO:0007220)
